# cd25high

Organism: Homo sapiens
Source: Harmonizome dataset GeneRIF Biological Term Annotations
Set type: biological term
Association: gene-biological term associations from literature-supported statements describing functions of genes
Measurement: association by literature curation

Genes (9):
- CD4 (CD4 molecule)
- CTLA4 (cytotoxic T-lymphocyte associated protein 4)
- CXCR4 (C-X-C motif chemokine receptor 4)
- FOXP3 (forkhead box P3)
- IL2RA (interleukin 2 receptor subunit alpha)
- TGFB1 (transforming growth factor beta 1)
- TRA (T cell receptor alpha locus)
- TRB (T cell receptor beta locus)
- XCL1 (X-C motif chemokine ligand 1)
